Organism: Caenorhabditis elegans
Source: WormEnrichr library GO Biological Process GeneRIF Predicted zscore
Set type: genes predicted for the term from their co-expression with genes already linked to it

Genes (200):
lin-17, ceh-20, unc-112, cfz-2, hst-3.2, clec-78, ttyh-1, unc-73, F47G4.4, fmi-1, ephx-1, alg-1, pha-4, C46C2.2, ptp-3, nsy-4, dex-1, gldi-9, unc-33, vab-3, pat-3, tol-1, hbl-1, K09F5.6, T04F8.9,
nab-1, rsf-1, Y75B8A.6, grdn-1, syg-1, ZK287.1, dgn-1, dyf-7, apl-1, rig-1, mig-6, R09E10.5, atf-2, cutl-28, col-76, ptrn-1, osg-1, apa-2, mbk-1, ptr-25, sec-16A.2, ced-11, tln-1, vab-10, dep-1,
T19C4.1, gei-4, gap-2, chts-1, ptp-1, sup-26, unc-5, cdh-3, noah-2, ddr-2, lam-3, ina-1, sym-1, F53B3.3, madd-2, F52G3.1, ajm-1, scd-1, cdh-4, cwn-1, git-1, aat-3, F10G8.8, zoo-1, epi-1,
cnt-2, arrd-4, daf-19, crb-1, dip-2, unc-70, lgl-1, hmp-1, pqn-65, dpy-17, lrch-1, set-19, afd-1, mig-15, fln-2, atrn-1, dys-1, chd-3, spc-1, C14B9.2, nlr-1, atf-6, F53B3.5, pxn-2, myrf-2,
rpm-1, B0228.6, inx-3, attf-4, sma-1, src-1, toca-1, mec-8, R03H10.2, gei-8, sqt-3, ldb-1, F14B4.1, cdh-5, ncam-1, calu-1, B0198.3, cdh-1, F11D5.1, ncx-3, igcm-3, fhod-1, hum-6, W03G11.4, ten-1,
egl-46, jmjd-3.1, blmp-1, col-99, abl-1, shn-1, mig-10, ebax-1, fbn-1, ddr-1, dnj-27, mab-20, dpy-22, cdh-8, coh-1, hum-4, frm-5.1, nsy-1, hsp-3, T09B4.5, hlb-1, lrp-2, zag-1, W01C8.5, C09F9.2,
let-268, D2005.6, kal-1, C06B8.7, gogo-1, let-526, R03E9.2, lrk-1, daf-3, col-121, ifa-3, unc-44, magi-1, lron-11, agr-1, B0393.5, rga-2, syg-2, fasn-1, jac-1, syd-2, pdi-2, sax-3, ttx-1, chd-7,
F46H5.4, F14B8.5, dlg-1, set-16, vav-1, lam-1, lam-2, hmr-1, cam-1, Y39G10AR.11, sup-37, rga-9, eat-20, tag-278, mig-38, plx-2, igcm-1, Y64G10A.7, cbp-1, bet-2, cdh-9, slo-1, dpy-27, uggt-1, noah-1

Gene list: proteoglycan biosynthetic process (GO:0030166)
